microRNA set: GO0043240 fanconi anaemia nuclear complex
Species: Homo sapiens
Database: miEAA, miRWalk GO mature

microRNAs (9):
- hsa-miR-15b-5p
- hsa-miR-17-5p
- hsa-miR-182-5p
- hsa-miR-192-5p
- hsa-miR-193b-3p
- hsa-miR-215-5p
- hsa-miR-23a-3p
- hsa-miR-26b-5p
- hsa-miR-744-5p
